microRNA set: Pax7
Species: Mus musculus
Database: miEAA, miRTarBase mature

microRNAs (3):
mmu-miR-1a-3p mmu-miR-206-3p mmu-miR-486a-5p
